# cytoplasmic periphery of the nuclear pore complex

Organism: Homo sapiens
Source: miEAA, miRPathDB GO Cellular component mature

microRNAs (1):
- hsa-miR-3124-3p
